# Glucosamine

Organism: Homo sapiens
Source: Harmonizome dataset HMDB Metabolites of Enzymes
Set type: metabolite
Association: protein-metabolite associations by manual literature curation
Measurement: association by literature curation

Genes (9):
CTBS, GCK, HK1, HK2, HK3, HKDC1, NGLY1, SGSH, TNF

Link: http://www.hmdb.ca/metabolites/HMDB01514
